Gene set: Ribosome biogenesis complex
Species: Homo sapiens
Database: Harmonizome dataset CM4AI U2OS Cell Map Protein Localization Assemblies
Set type: biological term
Association: protein-biological term associations from integrated AP-MS interactions and IF imaging
Measurement: association by data aggregation

Genes (40):
ATXN2, EIF3D, EIF3G, EIF3H, EIF4G1, FXR2, G3BP1, G3BP2, GSTM3, HUWE1, LARP1, LARP4, MRPL13, NFU1, PARD6B, PRRC2C, PSRC1, RPL10L, RPL14, RPL18, RPL26, RPL28, RPL30, RPL35, RPL37A,
RPL5, RPS10, RPS14, RPS15, RPS17, RPS2, RPS5, RPS6KB2, RPS7, RPS8, SERBP1, SLC12A7, THUMPD3, TTK, YBX3
